GO term: inositol hexakisphosphate kinase activity
Species: Rattus norvegicus
Database: Gene Ontology annotations
Description: Catalysis of the reaction: ATP + 1D-myo-inositol hexakisphosphate = ADP + diphospho-1D-myo-inositol-pentakisphosphate. The isomeric configuration of diphospho-1D-myo-inositol-pentakisphosphate (PP-IP5) is unknown.
Identifier: GO:0000828
Synonyms: IP6 kinase
Parent terms: is a phosphotransferase activity, phosphate group as acceptor; is a inositol phosphate kinase activity
Child terms with annotated genes: inositol hexakisphosphate 6-kinase activity (1); inositol hexakisphosphate 5-kinase activity (3); inositol hexakisphosphate 1-kinase activity (2)
Aspect: molecular function
Evidence codes: IBA biological aspect of ancestor; IDA direct assay; IEA electronic annotation; ISO sequence orthology

Genes annotated directly (8):
- Ip6k1 (inositol hexakisphosphate kinase 1): enables, IBA; IEA; ISO
- Ip6k2 (inositol hexakisphosphate kinase 2): enables, IBA; ISO
- Ip6k3 (inositol hexakisphosphate kinase 3): enables, IBA; IEA; ISO
- Itpka (inositol-trisphosphate 3-kinase A): enables, IBA
- Itpkb (inositol-trisphosphate 3-kinase B): enables, IBA
- Itpkc (inositol-trisphosphate 3-kinase C): enables, IBA
- Ppip5k1 (diphosphoinositol pentakisphosphate kinase 1): enables, IDA PMID:17702752; IBA; IEA; ISO
- Ppip5k2 (diphosphoinositol pentakisphosphate kinase 2): enables, IEA; ISO
